Organism: Macaca mulatta
Source: Gene Ontology annotations
Aspect: biological process
Evidence codes: IEA electronic annotation

Genes annotated directly: involved in, IEA (4):
PAFAH1B1, SHANK3, SLC6A4, VPS51

Further genes annotated to more specific terms (4):
- TUBA4A (tubulin alpha 4a)
- FZD3 (frizzled class receptor 3)
- FZD6 (frizzled class receptor 6)
- SMO (smoothened, frizzled class receptor)

GO term: brain morphogenesis
The process in which the anatomical structures of the brain are generated and organized. The brain is one of the two components of the central nervous system and is the center of thought and emotion. It is responsible for the coordination and control of bodily activities and the interpretation of information from the senses (sight, hearing, smell, etc.).
Identifier: GO:0048854
Parent terms: is a animal organ morphogenesis; part of brain development
Child terms with annotated genes: forebrain morphogenesis (2); midbrain morphogenesis (2)
